Organism: Homo sapiens
Source: ChEA3 tissue library, osteoblast
Content: genes co-expressed with the factor in samples of this tissue

Co-expressed genes (300):
HERC5, ARAP2, IFNLR1, LARGE2, NUP210, CADM4, MYRF, ABI3, MCIDAS, UCP2, NLRP3, CKMT1B, MYO5C, HPCAL4, CPVL, EMID1, CKMT1A, RACK1, SOX15, PIK3AP1, SLC37A4, PM20D2, MACROH2A1, DMBT1, KCNG3,
MAP3K9, OAS3, CGN, PKN3, PRKCQ, DIPK1B, VPS33A, SLC38A3, ZYG11A, RIGI, FAM169A, RPRML, FSD1, NCAPD2, CLPSL2, IFIT1, HID1, AURKB, HNRNPC, C1QL4, NEDD4L, KLHDC4, IFIT3, PLS1, GABRD,
SCN4B, FMNL1, MX1, RPS6KA1, IRF5, MYBL2, CYP2S1, SCN5A, JUP, DDX60, KCNAB3, DENND1C, HDAC3, CCNB1, CDC25C, XRCC6, F11R, KPNA2, QARS, SHMT1, EHD4, RFX5, DUSP4, IL2RB, OR2B2,
H1-10, GTF3C5, HERC6, EEF1A1, CORO7, SACK1D, GOT2, F12, AIF1L, AGBL5, PIM2, PTMA, NRGN, KIF2C, INPP5J, GYG2, CLDN5, NRTN, CSAG2, GCK, CASR, PIK3CD, USP18, CACNG6, RAB15,
MSLN, CSTF1, FANCI, BCAN, NUP93, KLHL23, NHLH2, IFIT2, HOXB4, TSEN54, UGT3A2, INPP5D, CDK5RAP1, GAPDH, BIRC5, LAP3, MGME1, TNIP1, RP11-544M22.13, RBBP7, PLSCR1, NPFFR2, ASF1B, MCM2, NCAPH,
ETV4, HASPIN, MASTL, DRD2, DHFR, RASGRF1, RSAD2, RBPMS2, NDUFV1, GTPBP1, CACNA2D4, TRAIP, CDC20, PSME1, DHRS11, LIG1, EFTUD2, UBB, RNF157, RFC5, TRIM14, CCNB2, OAS2, EXOSC2, UBE2C,
TP53, BUB1, MCM7, GRIP1, XAB2, FGFR4, TUFM, STOX1, NIPSNAP1, WRAP53, DHX30, COL2A1, TIE1, SOWAHA, UNG, HMGN2, PSMD3, MTMR8, SPINT1, ILRUN, PUDP, SMARCB1, TUBB4B, ARRB1, NUDT21,
RACGAP1, NUP85, TNFRSF8, SIPA1, FANCG, GPS1, HES7, ARHGAP40, DRG2, TRAP1, PPIA, RUVBL2, UTP18, AP1M2, POLA2, UQCRC1, CFAP144, CEP72, PRMT5, EEF1G, ARRB2, LRRC61, MYBPC2, RPS17P11, MICB,
TSPAN6, DHRS13, DENND2A, REEP2, DCAF12L1, TSEN34, CAPG, SEMA3G, SLC25A3, NELFCD, RPS3A, KRT18P17, UQCC1, KIF22, PLK1, STMN1, H2AX, PTOV1, SALL2, HMMR, TMEM237, FOXA3, TUBA1B, POC1A, FANCD2,
IMPDH2, VANGL2, GINS4, B2M, ITGB4, CTSV, UCP1, RBBP4, MSH2, PCNA, NUP107, WNK2, FAM53C, GFRA3, KYAT1, MRPL38, NOP56, ALDH16A1, KRT18, TUBB4A, PNPT1, TYMS, UBD, LPAR3, LRRC45,
ST8SIA6, CAMSAP3, AHCY, XXBAC-BPG181B23.6, TLX1, MRPL49, NUP88, EIF3D, TK1, SINHCAF, RPL7A, DBF4B, RRM2, MCM3, CCT4, RAB39A, NUP155, UBA2, DBNDD1, DPF3, GINS1, OR2T8, LCE1B, FANCL, NRARP,
RPL4, SLC4A11, ADAM8, RHBDL3, DEPDC1B, AC243790.1, EFNA1, OR7E11P, OTX1, NEK2P2, RP11-284B18.3, RANGAP1, GRHL3, XRCC5, HDGF, NUSAP1, PADI3, ELAC2, AURKA, IFI44, GEMIN4, SH3BP1, OAS1, RBMX, GART

Transcription factor: NFE2L3 (NFE2 like bZIP transcription factor 3)
